Abnormality Of The Endocrine System
Homo sapiens, Harmonizome dataset DisGeNET Gene-Disease Associations

Link: https://www.disgenet.org/browser/0/1/0/C4025823
Set type: disease
Association: gene-disease associations curated from genetic association studies
Measurement: genetic association by data aggregation from genome-wide association and other genetic association studies

Genes (7):
- YARS2 (tyrosyl-tRNA synthetase 2)
- SRD5A2 (steroid 5 alpha-reductase 2)
- POR (cytochrome p450 oxidoreductase)
- KCTD1 (potassium channel tetramerization domain containing 1)
- CD36 (CD36 molecule (CD36 blood group))
- DNM1L (dynamin 1L)
- DMPK (DM1 protein kinase)
